Organism: Rattus norvegicus
Source: TISSUES (Jensen lab), experiments channel; confidence from 1 to 5 (part 4 of 4)
Aspect: BrendaTissueOBO

Genes annotated directly: confidence 1, Array | confidence 2, BodyMap, continued:
Ss18, Ssrp1, St13, St6gal1, Stat1, Stat2, Stip1, Stk24, Stk25, Stx12, Stx4, Stx8, Sumo1, Supt5h, Synj1, Taf6, Tardbp, Tatdn2, Tbc1d23, Tbp, Tbxa2r, Tcp11l2, Tf, Tfrc, Timm17a,
Tln1, Tmem183a, Tnrc6b, Top1, Tp53, Tpd52l2, Tpm1, Tpm2, Trap1, Trappc3, Trappc6b, Trim8, Tspan3, Ttc3, Tuba4a, Tubb4b, Tubg1, Tubgcp4, Tufm, Tyms, Ubac2, Ube2j2, Ubr1, Ubr5, Uck2,
Ugdh, Unc50, Usf1, Uso1, Usp37, Vav1, Vcam1, Vdac1, Vezf1, Vps26a, Vps4a, Xrcc5, Xylt2, Ywhag, Zc3hc1, Zcchc8, Zfp148, Zfp326, Zfp386, Zfp692, Zup1

Genes annotated directly: confidence 2, Array | confidence 3, BodyMap (67):
- Acaa2 (acetyl-CoA acyltransferase 2)
- Acap1 (ArfGAP with coiled-coil, ankyrin repeat and PH domains 1)
- Acly (ATP citrate lyase)
- Akr1a1 (aldo-keto reductase family 1 member A1)
- Anapc5 (anaphase-promoting complex subunit 5)
- Atp5f1a (ATP synthase F1 subunit alpha)
- Atp5mc2 (ATP synthase membrane subunit c locus 2)
- Atp5pd (ATP synthase peripheral stalk subunit d)
- Calm1 (calmodulin 1)
- Calr (calreticulin)
- Cct3 (chaperonin containing TCP1 subunit 3)
- Cd200 (Cd200 molecule)
- Cd8a (CD8 subunit alpha)
- Cd8b (CD8 subunit beta)
- Cidea (cell death-inducing DFFA-like effector a)
- Coxfa4 (cytochrome c oxidase associated subunit FA4)
- Csrp1 (cysteine and glycine-rich protein 1)
- Ctsb (cathepsin B)
- Dgka (diacylglycerol kinase, alpha)
- Eef2 (eukaryotic translation elongation factor 2)
- Eif4a2 (eukaryotic translation initiation factor 4A2)
- Ets1 (ETS proto-oncogene 1, transcription factor)
- Evl (Enah/Vasp-like)
- Fabp4 (fatty acid binding protein 4)
- Gabarap (GABA type A receptor-associated protein)
- Glul (glutamate-ammonia ligase)
- Gstp1 (glutathione S-transferase pi 1)
- Hadhb (hydroxyacyl-CoA dehydrogenase trifunctional multienzyme complex subunit beta)
- Hnrnpa1 (heterogeneous nuclear ribonucleoprotein A1)
- Hnrnpf (heterogeneous nuclear ribonucleoprotein F)
- Hnrnpk (heterogeneous nuclear ribonucleoprotein K)
- Hspa5 (heat shock protein family A (Hsp70) member 5)
- Itm2b (integral membrane protein 2B)
- Lamp1 (lysosome associated membrane protein 1)
- Lat (linker for activation of T cells)
- Ldhb (lactate dehydrogenase B)
- Mdh1 (malate dehydrogenase 1)
- mt-Nd1 (NADH dehydrogenase 1, mitochondrial)
- mt-Nd5 (NADH dehydrogenase 5, mitochondrial)
- Ndufb9 (NADH:ubiquinone oxidoreductase subunit B9)
- Pnrc2 (proline-rich nuclear receptor coactivator 2)
- Ppib (peptidylprolyl isomerase B)
- Ppp1ca (protein phosphatase 1 catalytic subunit alpha)
- Ppp1cc (protein phosphatase 1 catalytic subunit gamma)
- Ppp2r5a (protein phosphatase 2, regulatory subunit B', alpha)
- Prdx2 (peroxiredoxin 2)
- Prkar1a (protein kinase cAMP-dependent type I regulatory subunit alpha)
- Psma4 (proteasome 20S subunit alpha 4)
- Psmb1 (proteasome 20S subunit beta 1)
- Ptp4a2 (protein tyrosine phosphatase 4A2)
- Rbbp7 (RB binding protein 7, chromatin remodeling factor)
- Rpl14 (ribosomal protein L14)
- Rpl18 (ribosomal protein L18)
- Scd (stearoyl-CoA desaturase)
- Septin1 (septin 1)
- Serbp1 (Serpine1 mRNA binding protein 1)
- Slc25a3 (solute carrier family 25 member 3)
- Slc25a4 (solute carrier family 25 member 4)
- Sod1 (superoxide dismutase 1)
- Srsf5 (serine and arginine rich splicing factor 5)
- Thrsp (thyroid hormone responsive)
- Tkt (transketolase)
- Txnip (thioredoxin interacting protein)
- Uqcrc2 (ubiquinol cytochrome c reductase core protein 2)
- Vcp (valosin-containing protein)
- Vim (vimentin)
- Ywhae (tyrosine 3-monooxygenase/tryptophan 5-monooxygenase activation protein, epsilon)

Genes annotated directly: confidence 1, Array; BodyMap (426):
Mrps14, Ly86, Prmt7, Hras, Col5a2, Glmn, Gamt, Cpsf4, Ptprs, Ptpn23, Eln, Esrra, C9h2orf69, Mtor, Acat2, Tst, Tent4a, Mecr, Ocln, Ddit3, Spr, Snf8, Mrpl44, Map2k5, Zmym4,
Zftraf1, Cluh, Vcf1, Nkapd1, Pde2a, Cxcl13, Gosr1, Mfsd6, Cnksr3, Map3k12, Cltb, Scaf4, Pip4p1, Hps3, Ache, Slc27a1, Gsta4, Tesc, Slco2a1, Ptpmt1, Mmp9, Cd24, Zfp426, Gpd2, Coro7-2,
Cds1, Edem3, Ptn, Hspb6, Gsta1, Ero1b, Gfi1, Mgmt, Pea15, Tmem214, Timm10b, Cpt1a, Bud13, Cby1, Gskip, Dusp1, Rhno1, Rgs18, Gpam, Pet100, Pfkfb1, Cdk17, Dlgap4, Stard3, Ube2g2,
Pnoc, Hspb1, Cipc, Ercc1, Timp1, Stk39, Wsb2, Nat1, Hsd3b7, Svbp, Dnajb5, Mta1, Boc, Pmp22, Btg3, Pf4, Rad18, Plod2, Bdh1, Il1b, Slc12a4, Maf, Atp6v0a1, Pex6, P4ha1,
Gramd4, Ugcg, Agrn, Jup, Camkk1, Tnni3, Neurl3, Slc19a1, Dmac2, Zc3h4, Ctps2, Acsl3, Eif5b, Lep, Htt, Msmo1, Dnajb9, Cnnm4, Rbpms, Ephx1, Yif1a, Ece1, Mrpl38, Myl7, Sh2b1,
Itgae, Dnaja4, Dzip3, Nudt1, Arl6ip4, Ppif, Hook1, Crem, Cd59b, Reg3g, Alcam, Marchf8, Itpka, Rnpep, Aldh7a1, Slc1a3, Lcorl, Asl, Npepps, Cox6a2, Txnl4b, Gne, P2ry12, Champ1, Srd5a3,
Mfsd12, Hist1h2af, Kif3c, Acy1, Arc, Sqle, Scarb1, Ggh, Vegfa, Cxxc5, Bicd2, Cyb5r3, Ap3m2, Art2b, Reg3a, Jun, Yipf3, Pmepa1, Samd4b, Cyp1b1, Cibar1, Imp3, Pdzd11, Minpp1, Hmgcr,
Sec31a, Diablo, Tpst2, Mrpl40, Gipc1, Trim3, C7h8orf33, Fah, Pip5k1c, Rgs1, Pgap2, Rcn2, Slc4a7, Anxa3, Adissp, Resp18, Pdgfra, Itga7, Fance, Deaf1, Ptk2, Pcp4, Klf9, Gns, Kiaa0930,
Plk4, Myc, Klf10, Pex14, Chka, Slc25a10, Ino80e, Plod3, Pdap1, Sirpa, Vat1, Fntb, Slc37a4, Il15, Adgrl1, Isoc2b, Gaa, Ankfy1, Reg3b, Ergic1, Capn2, Csad, Trhr, Aimp2, Dpy19l1,
Tmem69, Hgs, Dis3l2, Hagh, Fra10ac1, Pld1, Gnrh1, Homer1, F2r, Polr3a, Fam241b, Vamp2, Mlst8, Trappc10, Gucy1b1, Wiz, Slc7a1, Mms19, Ghr, Wbp4, Vps45, Fxyd1, Abat, Gabbr1, Syngr1,
Syk, Sos1, Dnaaf9, Kcnj15, Rcn3, Atrn, Rsad2, Ulk2, Dcakd, Fdft1, Nsg1, Nfia, Hdhd2, Slc4a2, Nr1d2, Kras, Lemd2, Unc119, Pcsk7, Pam, Pdp1, Rab33b, Man2c1, Tfpi, Nfib,
Ccl3, S100g, Nup54, Wdr74, Med6, Slc30a4, Bpnt1, Supv3l1, Gjb2, Ppt2, Eif2b1, Akap12, Tnfrsf21, Thop1, Slc8a1, Hsf1, Dbp, Asnsd1, Pdk2, Pts, Plekhm2, Ca2, Klc1, Mllt3, Slc25a30,
Ephx2, Adgrl2, Lrpap1, Crlf2, Slc25a1, Slc12a2, Pygb, Prg2, Bhlhe41, Sult1a1, Gusb, Rhob, Fhip2b, Nenf, Nfix, Mapkapk3, Por, Dapk3, Zmym3, Cmss1, Rara, Bacc1, Il12b, Pold3, Pde7a,
Mtfr1, R3hcc1, Pxmp2, Chn2, Galnt6, Ptgs1, Kifc3, Apba3, Gsk3a, Prdm2, Aopep, Tgfbr3, Maoa, Jtb, Ppp1r21, Sdc4, Slc28a2, Clpb, Pctp, Med13l, Phf12, Hk1, Pafah1b3, Nr4a1, C4h2orf68,
Akap1, Ppp3ca, Strn4, Set, Thra, Pkia, Ggcx, Pnpo, Pcyt2, Svil, Lxn, Ddrgk1, Sirt2, Chrna7, Polr3k, Cd1d1, Txnrd2, Zfp775, Pfkfb2, Nthl1, Mios, Sigmar1, Tpd52, Ralb, Ndrg3,
Pxn, Tmem71, Ppp5c, Ide, S100a1, Abcc9, Lum, Mrpl45, Stmp1, Dock9, Cdk5, Abi2, Dpm2, Alg10, Med4, Tango2, C3, Ap1s1, Slc2a1, Fen1, Uchl1, Tnfsf13, Krtcap2, Plec, Nr1h3,
Slc25a14, Ccnd1, Serinc5, Sfxn3, Pfdn2, Pacs1, Cavin3, Arl3, Tjp1, Gfer, Ppox, Tmem126b, Vhl, Fn1, Efemp1, Xpnpep1, Pex2, Iqgap2, Arl4a, Cryab, Il6r, Ttr, Got1, Dhcr7, Cyb5b,
Plcl1

Genes annotated directly: confidence 0, Array; BodyMap (173):
Acp3, Acsm3, Adcyap1r1, Adgrl3, Adra2a, Ahsg, Aldh3a1, Aldoc, Ambp, Apoc1, Arr3, Atf3, Atosb, Bcar1, Begain, Bmp3, Bmp6, Cabp1, Cacna2d1, Calb1, Calml4, Cblif, Ccdc141, Ccl11, Ccl20,
Cd55, Cdh17, Cdh2, Ces1c, Chrm5, Clba1, Cldn7, Col11a1, Col8a1, Cps1, Crppa, Csdc2, Cspg5, Cx3cl1, Cyp26b1, Cyp2c23, Cyp2c6, Cyp2d4, Cyp2e1, Dclk1, Ddah1, Defal1, Dgkg, Dgkh, Dlg2,
Dnm1, Dpep1, Dusp5, Efna1, Erbb3, Eva1a, F10, Faah, Fam135a, Fcer1a, Fez1, Fga, Fgb, Fgf9, Fgg, Fmod, Fos, Fut1, Fut2, Gch1, Gfra2, Ggt1, Gls2, Gnao1, Gpr176,
Grik2, Gucy2c, Hfe, Hmgcs2, Hpd, Ifitm10, Il1a, Inf2, Isl1, Kalrn, Kcnk3, Kcnma1, Klf4, Klrb1a, Lepr, Lhb, Lta, Mal, Mapk12, Mobp, Ms4a2, Mt3, Mybph, Myh7, Myrf,
Ncs1, Ndn, Nfasc, Ngfr, Nme6, Nol3, Nos1, Nos1ap, Npr1, Npr2, Nqo1, Nr3c2, Nr4a2, Nr4a3, Nubpl, Olfm1, P2rx3, Padi2, Pcsk5, Pcsk6, Pde1b, Penk, Pex11a, Pfkfb4, Pgr,
Phkg1, Plcb1, Pllp, Plpp2, Prkcz, Prss8, Ptger3, Ptgs2, Ptpn3, Ptprz1, Pzp2, Rab3c, Rasl11b, Ret, Rgn, Rtn1, Rxrg, Sack1f, Sardh, Scg5, Scgb1c1, Serpina1, Serpinb3a, Shb, Shc2,
Slc13a2, Slc15a1, Slc16a7, Slc1a1, Slc1a2, Slc22a1, Slc27a2, Slc2a5, Sorbs2, Sox13, Sst, Sts, Sycp3, Tgfb3, Tlcd5, Tmem255b, Tmem53, Tmod2, Vcan, Wfdc1, Wfdc18, Wipf3, Zfp111

Genes annotated directly: confidence 0, Array | confidence 1, BodyMap (340):
Abhd13 Abhd14b Aco1 Acot2 Acvr1c Acvr2a Adk Aebp1 Afdn Aggf1 Ak1 Akr1c14 Akr1d1 Aktip Alad Aldob Amacr Amigo1 Aoc1 Ap4s1 Apbb1 Apobec1 Arf2 Arhgef4 Arhgef7
Arl10 Arl11 Arl2 Armc6 Arrdc1 Asb1 Ass1 Atg13 Atp2b4 Bcl2 Bcl2l11 Bcl2l2 Bok Brca1 C8h15orf61 Calcb Camk1 Camlg Cbfa2t2 Ccdc117 Cd40 Cd86 Cdc25b Cdc42bpa Cdc42ep3
Cep104 Cep78 Cgrrf1 Chdh Cit Clec10a Clip2 Cntnap1 Col4a5 Cpe Cpq Cpt2 Cptp Crcp Creg1 Cryba1 Ctsk Cul2 Cwf19l2 Cxcl14 Cyp4a8 Cyp4f6 Cyp7b1 Dab2 Dact2
Dapk2 Ddr2 Degs2 Dennd3 Dgat1 Dnase1 Dpyd Dusp6 E2f5 Eaf1 Ebp Eef2k Egln3 Ehd4 Elp4-ps1 Endod1 Eno3 Entpd2 Ercc8 Evi5 Exoc6 F1LVL9_RAT Fbxo21 Fbxo30 Fgfr1
Fgfr2 Fggy Fhl2 Foxn3 Frmd6 Fstl1 Fxyd2 Galt Gas7 Gchfr Gclc Gk Gmpr Gna12 Gnb5 Golgb1 Gpc1 Gphn Gss Gstk1 Gstm2 Hacd3 Hck Heatr5a Hes1
Hgf Hivep1 Hk2 Hmg20b Hmgxb4 Hmox1 Hoga1 Hpcal1 Hs6st1 Hsd3b5 Hyal2 Id1 Ift46 Igf1r Igfbp6 Igsf6 Il1r1 Il1rap Il9r Impa2 Irgq Irs2 Jag1 Jag2 Jak3
Kcna1 Kcna2 Kcnh2 Kcnj13 Kcnj14 Kdr Kif13a Kit Kitlg Klhl18 Klhl22 Lama3 Lamb2 Leo1 Lgals9 Limk1 Limk2 Lmna Lpar1 Lrfn4 Ltbp1 Lypd8l1 Lysmd4 Lyve1 Mafk
Manea Map2k6 Mbtps2 Metrnl Mgst3 Milr1 Mlh1 Mme Mpi Mpst Mpzl1 Mtmr10 Mtmr7 Mtr Mvk Myl1 Myl2 Nat2 Nbl1 Neo1 Nexn Ninj1 Nipal2 Nkiras2 Nme4
Notch1 Nr2f6 Nrp1 Nsf Nudt6 Nvl Oas1a Oma1 Oxnad1 Pacsin2 Papss2 Pawr Pcbp4 Pcolce Pde6d Pdgfa Pdhx Pdlim5 Pdp2 Pdpn Pfkfb3 Phaf1 Phldb1 Pias3 Pigl
Pik3ip1 Pik3r2 Pim3 Pkib Pla2g5 Plat Plau Plcb3 Plcb4 Pld2 Plek Plk1 Pln Plp1 Plpp3 Plscr3 Pnpla3 Pola2 Polg2 Ppp2r3a Ppp3r1 Prkaa2 Prkab1 Prkce Prmt3
Prune2 Psen2 Ptgfrn Ptpre Ptprm Pygm Rab12 Rab13 Rab38 Rab8b Rabep2 Rabggta Rabif Ralgds Rasl11a Rgs4 Rhoc Rida Rom1 S100b S1pr1 Scfd2 Scn1b Sdc3 Septin4
Septin8 Serpinb5 Serping1 Sipa1l1 Skic2 Slc14a1 Slc15a4 Slc16a6 Slc25a26 Slc29a1 Slc2a4 Slc35a1 Slc7a5 Slc9a1 Slx9 Smad1 Smim12 Sptlc1 Sstr3 St3gal2 St3gal5 Stambp Stat5a Stx7 Sys1
Syt11 Tbc1d2b Tcn2 Tdp1 Tef Timeless Tjp2 Tle4 Tlr4 Tmem120a Tmem205 Tmem79 Tns1 Tns2 Tns3 Togaram1 Tom1l2 Traf3ip2 Trappc14 Trdmt1 Trib3 Trim32 Tsc2 Tspan8 Ucp3
Vamp5 Vav2 Vegfb Vwf Wasl Wdfy1 Wee1 Wrap73 Xcl1 Zbtb38 Zfp180 Zfp455 Zfp455l1 Zhx2 Zmat3

Genes annotated directly: confidence 3, Array; BodyMap (108):
- Actb (actin, beta)
- Apoe (apolipoprotein E)
- Arpc1b (actin related protein 2/3 complex, subunit 1B)
- Atp5f1b (ATP synthase F1 subunit beta)
- Atp5f1e (ATP synthase F1 subunit epsilon)
- Atp5po (ATP synthase peripheral stalk subunit OSCP)
- B2m (beta-2 microglobulin)
- Btg1 (BTG anti-proliferation factor 1)
- Btg2 (BTG anti-proliferation factor 2)
- Ccnd3 (cyclin D3)
- Cd247 (Cd247 molecule)
- Cd3d (CD3 delta subunit of T-cell receptor complex)
- Cd3g (CD3 gamma subunit of T-cell receptor complex)
- Cd74 (CD74 molecule)
- Cd81 (Cd81 molecule)
- Cdc42 (cell division cycle 42)
- Cnbp (CCHC-type zinc finger, nucleic acid binding protein)
- Coro1a (coronin 1A)
- Cox4i1 (cytochrome c oxidase subunit 4i1)
- Cox5a (cytochrome c oxidase subunit 5A)
- Cox5b (cytochrome c oxidase subunit 5B)
- Cox6a1 (cytochrome c oxidase subunit 6A1)
- Cox7a2l (cytochrome c oxidase subunit 7A2 like)
- Cst3 (cystatin C)
- Cstb (cystatin B)
- Ctsl (cathepsin L)
- Ddx3x (DEAD-box helicase 3, X-linked)
- Eef1a1 (eukaryotic translation elongation factor 1 alpha 1)
- Eef1g (eukaryotic translation elongation factor 1 gamma)
- Eif3m (eukaryotic translation initiation factor 3, subunit M)
- Eif4g2 (eukaryotic translation initiation factor 4, gamma 2)
- F1M7Z6_RAT
- Gapdh (glyceraldehyde-3-phosphate dehydrogenase)
- Gnai2 (G protein subunit alpha i2)
- Gpx1 (glutathione peroxidase 1)
- H2az1 (H2A.Z variant histone 1)
- Hmgb2 (high mobility group box 2)
- Hnrnpa2b1 (heterogeneous nuclear ribonucleoprotein A2/B1)
- Hnrnpu (heterogeneous nuclear ribonucleoprotein U)
- Hsp90ab1 (heat shock protein 90 alpha family class B member 1)
- Hspd1 (heat shock protein family D (Hsp60) member 1)
- KACB_RAT
- Lck (LCK proto-oncogene, Src family tyrosine kinase)
- Mpc1 (mitochondrial pyruvate carrier 1)
- mt-Co2 (cytochrome c oxidase II, mitochondrial)
- mt-Cytb (cytochrome b, mitochondrial)
- mt-Nd2 (NADH dehydrogenase 2, mitochondrial)
- mt-Nd4 (NADH dehydrogenase 4, mitochondrial)
- Nme2 (NME/NM23 nucleoside diphosphate kinase 2)
- Npm1 (nucleophosmin 1)
- Oaz1 (ornithine decarboxylase antizyme 1)
- Pcna (proliferating cell nuclear antigen)
- Pfn1 (profilin 1)
- Psap (prosaposin)
- Psma2 (proteasome 20S subunit alpha 2)
- Psmb4 (proteasome 20S subunit beta 4)
- Ptma (prothymosin alpha)
- Ptprc (protein tyrosine phosphatase, receptor type, C)
- Rap1b (RAP1B, member of RAS oncogene family)
- Rpl11 (ribosomal protein L11)
- Rpl13 (ribosomal protein L13)
- Rpl13a (ribosomal protein L13A)
- Rpl15 (ribosomal protein L15)
- Rpl17-2
- Rpl18a (ribosomal protein L18A)
- Rpl19 (ribosomal protein L19)
- Rpl22 (ribosomal protein L22)
- Rpl23 (ribosomal protein L23)
- Rpl24 (ribosomal protein L24)
- Rpl26 (ribosomal protein L26)
- Rpl27 (ribosomal protein L27)
- Rpl27a (ribosomal protein L27A)
- Rpl29 (ribosomal protein L29)
- Rpl3 (ribosomal protein L3)
- Rpl32 (ribosomal protein L32)
- Rpl35 (ribosomal protein L35)
- Rpl4 (ribosomal protein L4)
- Rpl5 (ribosomal protein L5)
- Rpl9 (ribosomal protein L9)
- Rplp0 (ribosomal protein lateral stalk subunit P0)
- Rps11 (ribosomal protein S11)
- Rps13 (ribosomal protein S13)
- Rps15 (ribosomal protein S15)
- Rps16 (ribosomal protein S16)
- Rps18 (ribosomal protein S18)
- Rps2 (ribosomal protein S2)
- Rps23 (ribosomal protein S23)
- Rps25 (ribosomal protein s25)
- Rps3 (ribosomal protein S3)
- Rps3a (ribosomal protein S3a)
- Rps5 (ribosomal protein S5)
- Rps7 (ribosomal protein S7)
- Rpsa (ribosomal protein SA)
- RT1-Ba (RT1 class II, locus Ba)
- RT1-Da (RT1 class II, locus Da)
- Slc25a5 (solute carrier family 25 member 5)
- Srsf2 (serine and arginine rich splicing factor 2)
- Stmn1 (stathmin 1)
- Sub1 (SUB1 regulator of transcription)
- Thy1 (Thy-1 cell surface antigen)
- Tmsb10 (thymosin, beta 10)
- Tmsb4x (thymosin beta 4, X-linked)
- Tra2b (transformer 2 beta)
- Txnl1 (thioredoxin-like 1)
- Uba52 (ubiquitin A-52 residue ribosomal protein fusion product 1)
- Ube2i (ubiquitin-conjugating enzyme E2I)
- Uqcrfs1 (ubiquinol-cytochrome c reductase, Rieske iron-sulfur polypeptide 1)
- Ywhaz (tyrosine 3-monooxygenase/tryptophan 5-monooxygenase activation protein, zeta)

Genes annotated directly: confidence 2, Array | confidence 1, BodyMap (86):
Eloc Kctd13 Qdpr Defa5 Mphosph8 Ratnp-3b Sfxn1 Id2 Cuta Gpx4 Tnk2 Nae1 Il18 Flot1 Ube2a Plekho1 Igf1 Smn1 F2 Apeh Mtrf1l Hsd17b8 Actc1 Hsd17b10 Parp2
Ccndbp1 Vps33b Chkb Sart3 Col1a1 Ccdc124 Plpp1 Psat1 Akip1 Akr7a2 Furin Pde4b Dhfr Hmgcl Gnptg Ndufaf3 Snrpd3 Cd5 Ccl2 Higd1a Fabp5 Crp Eif2b3 Atp5f1d Ylpm1
Sart1 Hmbs Tcta Ciao2b Ccne1 Hiat1-ps1 Uqcc4 Gon7 Rpp21 Cenpw Cabin1 Np4 Acot7 Fdx1 Hprt1 Fmc1 Fkbp2 Hsph1 Gsto1 Map1lc3b Tubb2b Slc22a3 Cyp51 Higd2a Rraga
Pdcl Gclm Bad Ift25 Mt2 Ppa2 Litaf Ifrd1 Nphp1 Acsl4 Adh4

Genes annotated directly: confidence 3, Array (21):
Cox7b, Cycs-ps9, ENSRNOP00000040703, Hbb-b1, Hspe1, LOC100910336, LOC687780-2, Pgk1, Ppial4d, Psma7, Rack1-2, Rpl10a, Rpl23a, Rpl7a-2, Rpl8, Rplp2, Rps4x, Rps8, Ssr4, Top2a, Ywhah

Genes annotated directly: confidence 0, Array | confidence 2, BodyMap (128):
Ube2e3 Cd38 Ndufs1 Rock2 Azi2 Mxd4 Sh3gl1 Sell Map4k4 Rps6ka1 Ifnar1 Ptpn11 Lbh Ints13 Igfbp5 Asah1 Mapkapk2 Kpnb1 Rnf4 Nipsnap2 Cd44 Ube2q2 Pfkl Nptn Syngr2
Cux1 Tgoln2 Lin7c Nrbp1 Phf3 Vsir Il6st Ciapin1 Pde3b Urgcp Xdh Usp19 Ccnc Rock1 Urod Akap11 Serpinh1 Apmap Nckap1 Ppp1r2 Apc Hif1a Ykt6 Atp2b1 Laptm4a
Nln Picalm Adar Igf2r Slc25a20 Psip1 Lman1 Lrch4 Rasa1 Atf2 Fgfr1op2 Rab7a Gpr15lg Gmfb Mkrn2 Rasgrp1 Gpatch2 Ppig Exosc9 Aurkb Fabp3 Chd6 Chp1 Pias2 Atp6v1b2
Sod2 Tgfbr2 Arl5a Ifngr1 Slk Grifin Csnk1g2 Mtpn Cspp1 Apbb3 Ola1 Hipk3 Rabgap1l Ssbp2 Inpp5d Sgta Msn Vamp1 Ubtf Camk4 Tmem59 Zdhhc5 Ranbp3 Dpysl2 Spop
Mgll Pik3r1 Cd79b Chchd1 Arnt Myl11 Gosr2 Man2a1 Rfk Ahr Hint1 Kifc1 Lmnb1 Smc5 Pde4d Snap29 Ythdf3 Tcf4 Gsr Max Vps39 Lyn Csk Trbv16 Zeb1
Creb1 Scarb2 Prkd3

Genes annotated directly: confidence 1, Array | confidence 0, BodyMap (62):
Ntf3 Paqr3 Srd5a1 Ca4 Alpl Map1b LOC100360507 ENSRNOP00000051312 Cacna1c P2rx2 Pth1r Snap25 Fabp6 Tmem47 Nrg1 Zfp580 Ptgir Fer Flnc Nppa Nefh Nectin1 Cnrip1 Rnf157 Lox
Ckmt1 Krt10 Egr2 Mcpt8 Pnlip Ednrb Gfap Cox4i2 Loxl1 Ndrg4 Cyp27a1 Bmyc Ugt1a1 Gpr161 Zfp423 Gria1 Tgm4 Krt19 Apoc3 Guca2b Pde4a Ghrh Alox15 Ppard Phactr4
Stx1a Myo5b Mapt Agtr1a Apob Dbn1 Tac1 Mras Ugt2b Igfbp2 Nos3 Ptpro

Genes annotated directly: confidence 1, Array (130):
- Acvr2b (activin A receptor type 2B)
- Adam17 (ADAM metallopeptidase domain 17)
- Adap1 (ArfGAP with dual PH domains 1)
- Agtr1b (angiotensin II receptor, type 1b)
- Agxt (alanine--glyoxylate aminotransferase)
- Ahnak (AHNAK nucleoprotein)
- Ak3 (adenylate kinase 3)
- Alas1 (5'-aminolevulinate synthase 1)
- Ank3 (ankyrin 3)
- Ap2b1 (adaptor related protein complex 2 subunit beta 1)
- Arf1 (ARF GTPase 1)
- Atp1b2 (ATPase Na+/K+ transporting subunit beta 2)
- Atp6ap1 (ATPase H+ transporting accessory protein 1)
- Bpifa2f (BPI fold containing family A, member 2F)
- Cacna1a (calcium voltage-gated channel subunit alpha1 A)
- Cacna1d (calcium voltage-gated channel subunit alpha1 D)
- Ccnd2 (cyclin D2)
- Ceacam4 (CEA cell adhesion molecule 4)
- Cebpb (CCAAT/enhancer binding protein beta)
- Celsr3 (cadherin, EGF LAG seven-pass G-type receptor 3)
- Chchd6 (coiled-coil-helix-coiled-coil-helix domain containing 6)
- Cited2 (Cbp/p300 interacting transactivator with ED-rich tail 2)
- Clec9a (C-type lectin domain containing 9A)
- Cngb1 (cyclic nucleotide gated channel subunit beta 1)
- Cnksr2 (connector enhancer of kinase suppressor of Ras 2)
- Coxfa4l2 (cytochrome c oxidase hypoxia associated subunit FA4L2)
- Cpsf3 (cleavage and polyadenylation specific factor 3)
- Crygd (crystallin, gamma D)
- Cyp4a1 (cytochrome P450, family 4, subfamily a, polypeptide 1)
- Dpf1 (double PHD fingers 1)
- Echs1 (enoyl-CoA hydratase, short chain 1)
- Emd (emerin)
- Errfi1 (ERBB receptor feedback inhibitor 1)
- Exoc2 (exocyst complex component 2)
- Fcgr2a (Fc gamma receptor 2A)
- Fosl2 (FOS like 2, AP-1 transcription factor subunit)
- G6pd (glucose-6-phosphate dehydrogenase)
- Gabrd (gamma-aminobutyric acid type A receptor subunit delta)
- Gabrg2 (gamma-aminobutyric acid type A receptor subunit gamma 2)
- Gdi1 (GDP dissociation inhibitor 1)
- Git1 (GIT ArfGAP 1)
- Gls (glutaminase)
- Gng8 (G protein subunit gamma 8)
- Gpc3 (glypican 3)
- Gria2 (glutamate ionotropic receptor AMPA type subunit 2)
- Gria4 (glutamate ionotropic receptor AMPA type subunit 4)
- Grin1 (glutamate ionotropic receptor NMDA type subunit 1)
- Grin2c (glutamate ionotropic receptor NMDA type subunit 2C)
- Grip2 (glutamate receptor interacting protein 2)
- Gstt2 (glutathione S-transferase theta 2)
- Hnf1a (HNF1 homeobox A)
- Hnf4a (hepatocyte nuclear factor 4, alpha)
- Hspa1b (heat shock protein family A (Hsp70) member 1B)
- Igf2 (insulin-like growth factor 2)
- IGHG1_RAT
- Il13 (interleukin 13)
- Ins2 (insulin 2)
- Itpr3 (inositol 1,4,5-trisphosphate receptor, type 3)
- Jak2 (Janus kinase 2)
- Kcna5 (potassium voltage-gated channel subfamily A member 5)
- Kcnc2 (potassium voltage-gated channel subfamily C member 2)
- Kcnd3 (potassium voltage-gated channel subfamily D member 3)
- Kcnh3 (potassium voltage-gated channel subfamily H member 3)
- Lbr (lamin B receptor)
- Lhcgr (luteinizing hormone/choriogonadotropin receptor)
- Lin7a (lin-7 cell polarity scaffold A)
- LOC100909593
- Lss (lanosterol synthase)
- Maco1 (macoilin 1)
- Mag (myelin-associated glycoprotein)
- Map1a (microtubule-associated protein 1A)
- Map2 (microtubule-associated protein 2)
- Map6 (microtubule-associated protein 6)
- Mapk3 (mitogen activated protein kinase 3)
- Mapk8ip1 (mitogen-activated protein kinase 8 interacting protein 1)
- Mcpt1l1 (mast cell protease 1-like 1)
- Mcrs1 (microspherule protein 1)
- Mogs (mannosyl-oligosaccharide glucosidase)
- Mpv17l (MPV17 mitochondrial inner membrane protein like)
- Mrpl50 (mitochondrial ribosomal protein L50)
- Myadm (myeloid-associated differentiation marker)
- Myh11 (myosin heavy chain 11)
- Myh3 (myosin heavy chain 3)
- Nalcn (sodium leak channel, non-selective)
- Ncam1 (neural cell adhesion molecule 1)
- Nedd4 (NEDD4 E3 ubiquitin protein ligase)
- Npy (neuropeptide Y)
- Nudc (nuclear distribution C, dynein complex regulator)
- Or10al7 (olfactory receptor family 10 subfamily AL member 7)
- Oxr1 (oxidation resistance 1)
- Pafah1b2 (platelet-activating factor acetylhydrolase 1b, catalytic subunit 2)
- Paip1 (poly(A) binding protein interacting protein 1)
- Paxx (PAXX, non-homologous end joining factor)
- Pdyn (prodynorphin)
- Pdzd4 (PDZ domain containing 4)
- Pfkm (phosphofructokinase, muscle)
- Pnck (pregnancy up-regulated nonubiquitous CaM kinase)
- Ppp1r10 (protein phosphatase 1, regulatory subunit 10)
- Ppp2ca (protein phosphatase 2 catalytic subunit alpha)
- Prkar1b (protein kinase cAMP-dependent type I regulatory subunit beta)
- Prlr (prolactin receptor)
- Psmd10 (proteasome 26S subunit, non-ATPase 10)
- Rab3b (RAB3B, member RAS oncogene family)
- Rad51ap1 (RAD51 associated protein 1)
- Rph3al (rabphilin 3A-like (without C2 domains))
- Rprd2 (regulation of nuclear pre-mRNA domain containing 2)
- Rragb (Ras-related GTP binding B)
- Scamp1 (secretory carrier membrane protein 1)
- Sds (serine dehydratase)
- Selenow-2
- Sftpb (surfactant protein B)
- Slc34a1 (solute carrier family 34 member 1)
- Slc5a6 (solute carrier family 5 member 6)
- Slc6a17 (solute carrier family 6 member 17)
- Smad4 (SMAD family member 4)
- Socs7 (suppressor of cytokine signaling 7)
- Speg (striated muscle enriched protein kinase)
- Sprr1a (small proline-rich protein 1A)
- Sult2a1 (sulfotransferase family 2A member 1)
- Svop (SV2 related protein)
- Syp (synaptophysin)
- Taf9b (TATA-box binding protein associated factor 9b)
- Tagln3 (transgelin 3)
- Tcf12 (transcription factor 12)
- Tcf3 (transcription factor 3)
- Tep1 (telomerase associated protein 1)
- Vps33a (VPS33A core subunit of CORVET and HOPS complexes)
- Wbp11-2
- Zfp36 (zinc finger protein 36)
- Zswim8 (zinc finger, SWIM-type containing 8)

Genes annotated directly: confidence 3, Array | confidence 2, BodyMap (45):
Anxa1, Atp5pf, Canx, Cd48, Churc1, Cox8a, Eno1, Hba-a2, Hmgb1-2, Ldha, Lipa, Mdh2, Myl12a, Naca, Ndufa6, Ndufb11, Ndufb8, Ndufc2, Ndufs4, Oaz2, Pgam1, Polr1d, Ppp1cb, Prdx1, Prkar2b,
Psma5, Psma6, Psmb2, Psmb5, Rfc4, Rgcc, Rpa3, Rpl31, Rpl36, Rpl37l1, Rpl6-ps1, Rps27l, Rps6, S100a10, Sec61b, Sem1, Smc4, Sparc, Srsf11, Tomm20

Genes annotated directly: confidence 2, Array (47):
- Ptms (parathymosin)
- Idh3g (isocitrate dehydrogenase (NAD(+)) 3 non-catalytic subunit gamma)
- Zfp622 (zinc finger protein 622)
- LOC103690022
- Dkc1 (dyskerin pseudouridine synthase 1)
- Psmb3 (proteasome 20S subunit beta 3)
- Copb1 (coat protein complex I subunit beta 1)
- Tap2 (transporter 2, ATP binding cassette subfamily B member)
- Zfp36l1 (zinc finger protein 36, C3H type-like 1)
- Tubb5 (tubulin, beta 5 class I)
- Snn (stannin)
- Amfr (autocrine motility factor receptor)
- Pi4ka (phosphatidylinositol 4-kinase alpha)
- Cdc34 (cell division cycle 34, ubiquitin conjugating enzyme)
- Emb (embigin)
- Bdnf (brain-derived neurotrophic factor)
- Sfpq (splicing factor proline and glutamine rich)
- Huwe1 (HECT, UBA and WWE domain containing E3 ubiquitin protein ligase 1)
- Smarcb1 (SWI/SNF related BAF chromatin remodeling complex subunit B1)
- Mtch2 (mitochondrial carrier 2)
- Zfp280d (zinc finger protein 280D)
- Mrps6 (mitochondrial ribosomal protein S6)
- Tmbim6 (transmembrane BAX inhibitor motif containing 6)
- Ywhaq (tyrosine 3-monooxygenase/tryptophan 5-monooxygenase activation protein, theta)
- Capza2 (capping actin protein of muscle Z-line subunit alpha 2)
- Eif4e (eukaryotic translation initiation factor 4E)
- Mtfr2 (mitochondrial fission regulator 2)
- Nptx2 (neuronal pentraxin 2)
- Aldoa (aldolase, fructose-bisphosphate A)
- Zfp706 (zinc finger protein 706)
- Glud1 (glutamate dehydrogenase 1)
- Mrfap1 (Morf4 family associated protein 1)
- Ly6c (Ly6-C antigen)
- Copb2 (coat protein complex I subunit beta 2)
- Drd3 (dopamine receptor D3)
- Csde1 (cold shock domain containing E1)
- Ndufa3 (NADH:ubiquinone oxidoreductase subunit A3)
- Ndufa9 (NADH:ubiquinone oxidoreductase subunit A9)
- Abracl (ABRA C-terminal like)
- Eif2s3 (eukaryotic translation initiation factor 2 subunit gamma)
- Samd1 (sterile alpha motif domain containing 1)
- Tuba1a (tubulin, alpha 1A)
- Plcg1 (phospholipase C, gamma 1)
- Tle5 (TLE family member 5, transcriptional modulator)
- Ccnb1 (cyclin B1)
- Mif (macrophage migration inhibitory factor)
- Ube2b (ubiquitin-conjugating enzyme E2B)

Genes annotated directly: confidence 0, Array (321):
Aifm2, Wt1, A0A0G2JT44_RAT, LOC103689933, Kcnj4, Atp2b2, Purb, Gnmt, Tpo, Bgn, A2m, Tmt1b, Pelo, Ogg1, Rnase3, Lenep, Erbb4, Pitx2, Tnr, Cgref1, Dpys, Nr0b2, Myog, Grin3a, C7h22orf23,
Grm1, Casz1, Ppp1r1a, Magt1, Crhbp, Pax4, Cyp1a2, Glp1r, Mapk8ip2, Slit1, Scaf1, Kcnq3, Igfbp3, Sptbn2, Asmt, A0A0G2K8X5_RAT, Slc1a6, Gnrhr, Ppp1r9a, Chrna4, C8b, Gnaz, Muc2, Oprm1, Akr1c3l1,
Nsdhl, Gabre, Agtr2, Sh3gl2, Slc9a2, Cplx1, Gabra2, Spam1, Syt4, Olr1, Abcc1, Afp, Bpifa2, Frmd5, Trh, Semg1, Adcy6, Sncb, Gpc2, Vom1r97, Dync1i1, Cacna1s, Gabra1, Kcnmb1, Cyp1a1,
Col1a2, Gabrb1, B4galt1, Htr2c, Cnga3, St6galnac3, Tyro3, Nog, Htr2a, Lrp2, Or4c52, Mmp11, Hbg1, Vipr1, Shank2, Scn3a, Asgr1, Syn2, Mep1a, Stmn4, Pcsk2, Fn3k, Scn8a, Mbl1, Wdr62,
Cyp24a1, Tg, Hbe2, Hand2, Grpca, Glra1, Spon1, Ctla4, Capn8, Kcnj16, Nlrp6, Cnga1, L1cam, Chga, Grik4, Cd52, Cdh22, Kcna4, Prl8a7, Pbsn, Atp4a, Ppp2r2c, Kcnj1, Atp2b3, Dlgap1,
Defb1, Slc10a2, Zp2, Gja5, Kcnj3, Csn3, Chrm1, Otc, Ppp1r9b, Gsta3, Avpr2, Cyp7a1, Htr3a, Tulp1, Grin2a, Sgk2, Myh9, M0RCC9_RAT, Rsph1, Prodh2, Slc7a3, Chrnb4, Cgm4, Ankrd24, Trpc1,
Sycn, Hspa13, Nppc, Gabra5, Osbpl2, Hnmt, Zfp106, Chrm2, Atp12a, Vom2r53, Camkv, Padi4, Ldb3, Nos2, Fdxr, Fam219b, Prl, Serpini2, Cadps, Cpg1, Mylk2, Psme4, Reg1a, Cpz, Nptx1,
Kbtbd12, Tshr, Nek9, Cav3, Myo1e, Egr4, Slc6a8, Olr59, Slc24a2, P22k15, Gabra4, Neurod1, Cyp17a1, Ghsr, Scn4a, Igfals, Uox, Elavl4, Adcyap1, Slc6a9, Cyp2c11, Fshr, Pon1, Scn9a, Grm7,
Scgb1d4, Gng7, Prm2, Svs3b, Si, Capn3, Dpp6, Pak3, Slc4a1, Col2a1, Gabra3, Fkbp1b, Eno2, Cyp2b3, Ptgfr, Asic2, Tmem101, Azgp1, Cth, Gad2, Abcc8, Mgst2, Hba-a1, Rims1, Dspp,
Slc6a5, Ampd1, Pcca, Avp, Cdh8, Slc17a1, Insrr, Rgs8, Rab11fip5, Gstm3-2, Chst10, Prl8a4, Scgb1d2, Ptpn21, Chrm3, Wdpcp, Inhba, Syt5, Casp6, Sema6b, Shank1, Hal, F1LW26_RAT, Slc6a3, ENSRNOP00000067347,
Il10, Gzmbl2, Maz, Kcnj11, Il3, Calca, Atp1a3, Cckar, Lipc, Prm3, Bmp2, Vgf, Gabbr2, Gjb5, Tacr3, Tpbpa, Met, Prpmp5, Ugt2b35, Hpca, Il4, Sdc1, Kat5, Hpcal4, ENSRNOP00000012684,
Asic1, Camk2b, Adcy2, Kcnc1, Kcnc3, Tcf21, Spp2, Htr4, Slc30a2, Crhr1, Foxg1, Htr7, Cntfr, Kcnn2, Sstr4, Folh1, Tnc, Cyp2g1, Slc14a2, Homer2, Igll1, Ppp2r2b, Renbp, Cst8, Spock2,
Amelx, C4bpb, Foxa3, Slc2a2, Kcnab1, Gabrb2, Bmp7, Nr2f1, Axin2, Nipbl, Vom2r75, Cdk18, Rhoxf5, Il6, Smcp, Ppp3cb, Gip, Lrp3, Aadat, Lcn2, Map3k3

Genes annotated directly: confidence 0, Array | confidence 3, BodyMap (5):
Jak1, Actr2, Ogt, Dck, Cs

Genes annotated directly: confidence 1, BodyMap | confidence 0, BodyMap (4):
Igkvl15, Mgat5, Nhp2, Zfp772

Genes annotated directly: confidence 1, Array | confidence 3, BodyMap (8):
- Rhoa (ras homolog family member A)
- Csnk1a1 (casein kinase 1, alpha 1)
- Gdi2 (GDP dissociation inhibitor 2)
- mt-Nd6 (NADH dehydrogenase 6, mitochondrial)
- Tpm4 (tropomyosin 4)
- Fasn (fatty acid synthase)
- Rpl30 (ribosomal protein L30)
- Cox6c (cytochrome c oxidase subunit 6C)

Genes annotated directly: confidence 2, Array | confidence 0, BodyMap (5):
- LOC100911361 (heterogeneous nuclear ribonucleoprotein A3-like)
- Pigr (polymeric immunoglobulin receptor)
- Pomp (proteasome maturation protein)
- Trim63 (tripartite motif containing 63)
- Ybx1-ps3 (Y box binding protein 1, pseudogene 3)

Term: thymus
A glandular structure of largely lymphoid tissue that functions especially in the development of the body's immune system, is present in the young of most vertebrates typically in the upper anterior chest or at the base of the neck, and tends to atrophy in the adult.
Identifier: BTO:0001374
Parent terms: is a lymphoid tissue; is a endocrine gland; part of thorax; part of immune system
